ZNF626 (zinc finger protein 626)
Homo sapiens, ChEA3 tissue library, skin

Content: genes co-expressed with the factor in samples of this tissue

Co-expressed genes (300):
ZFP14, ZNF90, ZNF681, GLB1L3, FAM221A, ZNF431, ZNF850, NANOG, SCAI, LRIG2, ZNF714, AK7, RNF125, SPATA6L, CHST6, WNK3, ATF7IP2, ZNF154, ABHD18, ZNF677, PDE6A, ZNF525, SGSM1, L3MBTL4, BKGD,
ZNF813, ZNF43, ZNF253, TPTEP1, DRAXIN, ATCAY, PPM1B, EFCAB6, NR5A2, ZC3H6, AKAP5, COL28A1, CTD-2554C21.2, TMEM106B, CARF, MBTD1, ZNF101, ZMAT1, ZNF430, ZNF829, EIF4E, ZNF844, FAM153B, ADH4, RABGAP1L,
RGR, CHRNA7, PAIP2B, ZNF738, RP5-1000K24.2, CCL28, TOGARAM2, ZBTB44, PPP5D1P, C2orf81, ATAD2B, ZNF107, PTCHD1, SAG, CALN1, ZNF675, ZNF765, ZBTB25, DTWD2, RP11-307A17.2, ZNF91, RORB, PTGR2, FUT9, CFAP92,
SLC60A2, ZNF713, PANK1, ZKSCAN3, ZNF724, ZNF280D, LINC02898, PCYT1B, ZNF345, ETFBKMT, RAB3IP, OCLN, UNC13C, RP11-255H23.2, ZNF793, MCF2L2, JAKMIP2, POLI, SYT17, ZNF506, ABO, RPS6KA5, TMEM213, ZNF660, ABHD12B,
BRWD3, ALG13, TMC2, RIMS2, MGAT4C, THUMPD1, ZBTB8B, MRO, REST, SLC60A1, ZNF117, SMIM14, NPFFR1, BTNL9, SLC1A6, PSMG4, ZNF529, ADGRG2, KIR3DX1, CACNB4, NLRP12, UBN2, ZNF382, ESCO1, ARFGEF1,
ZC2HC1A, IRAK1BP1, SLC19A3, ZNF273, ZNF678, GABPB2, MPIG6B, PIWIL1, KIF6, EYS, TPH2, AK9, HACE1, PIAS2, FRRS1L, MANSC1, ZNF726, ZDHHC21, ZNF766, KMT2E, ZNF100, PUS7L, MOBP, CTC-281F24.3, FAM204A,
MACROD2, ACSM2A, OR51E2, HYCC2, CLPX, TFDP2, PREX2, CXADR, SSTR2, LYRM7, ZNF665, FAM227A, GABRA4, SUDS3, NEBL, CA13, CNOT2, ZFAND6, ZNF8, GAN, ZNF480, EPB41L4A, PCMTD1, TMEM170A, ZNF585A,
ACBD7, KLB, CCDC30, PIWIL2, UGT2A1, SLC35A3, PPIG, CEP43, OR11A1, FAM135A, SLC15A1, RP11-455G16.1, ATF7IP, P2RY1, IQANK1, SHPRH, BMP3, ZNF292, NDUFA5, SENP7, PEX1, SP4, EPPIN, FAM153A, ARHGAP28,
RPL23, ZC3H8, TPTE2P2, ZNF383, FAM124A, SV2C, ZNF772, TECRL, ZBTB3, KCNV1, SLC16A10, CDC20B, SUMO1, SRD5A1, BAZ2B, CFAP68, CA5A, LHFPL5, GALR1, CLNK, CA1, HAMP, DELEC1, N4BP2L2, CRX,
BCL11A, CCDC172, CYP46A1, ZNG1F, MTHFD2L, SOX6, NCMAP, ZNF483, ZNF737, ZNF548, ACSM2B, SCN7A, LINC02210, POC1B, FFAR4, DLG2, ZDHHC15, HNRNPH1, ART4, RIMKLA, TMEM116, CCDC198, PTBP2, SNIP1, IYD,
FCAR, ZNF121, HMGN3, ZNF891, CRLF3, ARHGAP12, C5AR2, ANKRD46, PGGT1B, SMARCAD1, ZNF254, FBXW7, CNTNAP3B, MAP3K1, SPAG16, RSBN1L, FYB2, CCDC169, RP11-749H20.3, CARNMT1, ANKLE1, LDHAL6CP, PEX13, RAB21, GRAMD1C,
STRC, MYB, DMAC2L, ZNF260, LUZP2, GPR137C, RP11-504P24.3, RP11-52B19.10, CDC42SE2, AC073065.3, NFIA, ZNF708, YIPF6, CTCFL, HTRA4, ZNF662, INO80D, SLC71A3P, TTC39B, AS3MT, ARID4B, SLC36A2, DCP2, FAM74A4, DNAL1
